abolished increase in protein phosphorylation during cellular response to stress in presence of small molecule
Schizosaccharomyces pombe, PomBase single-locus phenotype annotations

A cellular process phenotype observed in the vegetative growth phase of the life cycle in which an increase in the phosphorylation of one or more specific proteins that would normally occur when cells are subjected to a stress in the presence of a specific small molecule does not occur under the same circumstances.

Identifier: FYPO:0007332
Synonyms: abolished increase in protein phosphorylation during cellular response to stress in presence of small molecule during vegetative growth
Parent terms: is a abolished protein phosphorylation during vegetative growth

Genes whose perturbation gives this phenotype (1):
- wis1 (mitogen-activated protein kinase kinase Wis1): wis1-C458S (amino_acid_mutation, Not assayed or wild type, gel electrophoresis) PMID:31932483
